Organism: Homo sapiens
Source: miEAA, miRWalk GO mature

microRNAs (2):
hsa-miR-335-5p hsa-miR-26b-5p

microRNA set: GO0055078 sodium ion homeostasis
